# muscular dystrophy-dystroglycanopathy (congenital with brain and eye anomalies), type A, 4

Organism: Homo sapiens
Source: GenCC gene-disease validity submissions

Genes (1):
- FKTN (fukutin): strong (autosomal recessive, Genomics England PanelApp); strong (autosomal recessive, Labcorp Genetics (formerly Invitae)) PMID:18752264 PMID:22922256; supportive (autosomal recessive, Orphanet) PMID:20301385; definitive (autosomal recessive, G2P) PMID:9690476 PMID:10545611

Identifier: MONDO:0009678
